Organism: Rattus norvegicus
Source: Rat Genome Database disease ontology annotations
Evidence codes: ISO sequence orthology

Genes annotated directly (1):
- Pura (purine rich element binding protein A): ISO from ClinVar PMID:25741868

Disease: bradypnea
This disorder involves an abnormal decrease in the rate of breathing.
Identifier: DOID:9003280
Synonyms: Decreased Respiratory Rate; Rate Of Respiration, Decreased
Parent terms: is a Respiration Disorders
